Organism: Homo sapiens
Source: Blood transcription modules (Li and others, 2014)

Genes (17):
- ADGRE1 (adhesion G protein-coupled receptor E1)
- C1orf162 (chromosome 1 open reading frame 162)
- CD4 (CD4 molecule)
- GPAT3 (glycerol-3-phosphate acyltransferase 3)
- HLA-DMB (major histocompatibility complex, class II, DM beta)
- IL1R2 (interleukin 1 receptor type 2)
- LTBR (lymphotoxin beta receptor)
- MCEMP1 (mast cell expressed membrane protein 1)
- MCTP1 (multiple C2 and transmembrane domain containing 1)
- NFAM1 (NFAT activating protein with ITAM motif 1)
- S1PR3 (sphingosine-1-phosphate receptor 3)
- SLC16A3 (solute carrier family 16 member 3)
- SLC24A4 (solute carrier family 24 member 4)
- STEAP4 (STEAP4 metalloreductase)
- TMEM176B (transmembrane protein 176B)
- TNFRSF1B (TNF receptor superfamily member 1B)
- TNFSF13B (TNF superfamily member 13b)

Module: enriched in monocytes (surface) (M118.1)
